# gga-miR-1734

Organism: Gallus gallus
Source: miRDB v6.0
Method: targets predicted by MirTarget, scored from 50 to 100; a score above 80 is most likely real

Predicted targets, score 80 to 90 (12):
- APPL2 (adaptor protein, phosphotyrosine interacting with PH domain and leucine zipper 2)
- CAMK1 (calcium/calmodulin dependent protein kinase I)
- CCNJ (cyclin J)
- CPEB4 (cytoplasmic polyadenylation element binding protein 4)
- DST (dystonin)
- GPR63 (G protein-coupled receptor 63)
- HMBS (hydroxymethylbilane synthase)
- MPPED1 (metallophosphoesterase domain containing 1)
- MSRB3 (methionine sulfoxide reductase B3)
- NEK2 (NIMA related kinase 2)
- PARD3 (par-3 family cell polarity regulator)
- PLEKHA3 (pleckstrin homology domain containing A3)

Predicted targets, score 90 to 100 (8):
- PREPL (prolyl endopeptidase-like)
- NSG1 (neuronal vesicle trafficking associated 1)
- TPGS2 (tubulin polyglutamylase complex subunit 2)
- COG6 (component of oligomeric golgi complex 6)
- KRIT1 (KRIT1, ankyrin repeat containing)
- CRABP1 (cellular retinoic acid binding protein 1)
- FZD3 (frizzled class receptor 3)
- PRDM1 (PR/SET domain 1)

Transcript models since retired from RefSeq, score 80 or more (3):
XM_015281639, XM_015283089, XM_015288026
